Organism: Homo sapiens
Source: miEAA, miRTarBase mature

microRNAs (1):
- hsa-miR-375-3p

microRNA set: CDR2
